Gene list: SMARCB1 (part 3 of 3)
Species: Homo sapiens
Database: Harmonizome dataset ENCODE Transcription Factor Targets
Description: SWI/SNF related, matrix associated, actin dependent regulator of chromatin, subfamily b, member 1. The protein encoded by this gene is part of a complex that relieves repressive chromatin structures, allowing the transcriptional machinery to access its targets more effectively. The encoded nuclear protein may also bind to and enhance the DNA joining activity of HIV-1 integrase. This gene has been found to be a tumor suppressor, and mutations in it have been associated with malignant rhabdoid tumors. Two transcript variants encoding different isoforms have been found for this gene. [provided by RefSeq, Jul 2008] (NCBI Entrez Gene Database, 6598)
Link: http://www.ncbi.nlm.nih.gov/gene/6598
Set type: transcription factor
Association: target gene-transcription factor associations by binding of transcription factor near transcription start site of gene
Measurement: transcription factor DNA-binding by ChIP-seq

Genes, continued:
PTPN12, PTPN14, PTPN18, PTPN2, PTPN21, PTPN23, PTPN4, PTPN9, PTPRE, PTPRF, PTPRJ, PTPRK, PTPRM, PTPRN, PTPRU, PTRH1, PTRHD1, PTTG1IP, PUDP, PUF60, PUM1, PURA, PURB, PUS1, PUS10,
PUS7, PUS7L, PUSL1, PVT1, PWP2, PWWP2A, PWWP2B, PXDC1, PXN, PXT1, PXYLP1, PYCR1, PYCR2, PYDC1, PYGB, PYGL, PYGO2, PYM1, PYROXD2, QKI, QNG1, QRICH1, QSER1, QSOX1, QTMAN,
R3HCC1L, RAB10, RAB11A, RAB11FIP1, RAB11FIP2, RAB11FIP3, RAB11FIP5, RAB12, RAB14, RAB1A, RAB20, RAB21, RAB23, RAB24, RAB26, RAB27A, RAB27B, RAB29, RAB2A, RAB2B, RAB30, RAB31, RAB33B, RAB34, RAB35,
RAB3GAP2, RAB3IL1, RAB3IP, RAB40C, RAB43, RAB5A, RAB5B, RAB5IF, RAB6A, RAB7A, RAB8B, RAB9A, RABEP2, RABEPK, RABGAP1L, RABGEF1, RABGGTA, RABIF, RABL6, RAC1, RAD1, RAD17, RAD21, RAD21-AS1, RAD23B,
RAD50, RAD51, RAD51D, RAD51L3-RFFL, RAD52, RAD54L, RAD9A, RAET1K, RAF1, RAI1, RAI14, RALA, RALB, RALBP1, RALGDS, RALGPS2, RALY, RAN, RANBP9, RAP1A, RAP1B, RAP1GDS1, RAP2A, RAP2B, RAP2C,
RAPGEF1, RAPGEF3, RAPGEF6, RAPH1, RARG, RARRES1, RARS1, RASA1, RASA2, RASA3, RASAL2, RASD1, RASGRP2, RASL11A, RASSF1, RASSF3, RASSF8, RAVER1, RAVER2, RB1, RB1CC1, RBAK, RBAK-RBAKDN, RBBP4, RBBP5,
RBBP6, RBBP7, RBKS, RBL1, RBL2, RBM10, RBM12, RBM14, RBM14-RBM4, RBM15, RBM15B, RBM17, RBM26, RBM26-AS1, RBM3, RBM33, RBM38, RBM45, RBM48, RBM4B, RBM5, RBM6, RBM7, RBMS1, RBMXL1,
RBPJ, RBPMS, RBSN, RC3H2, RCAN1, RCAN3, RCAN3AS, RCBTB2, RCC1L, RCC2, RCCD1, RCE1, RCN1, RCN2, RCOR1, RCOR2, RCOR3, RDH10, RDX, RECQL4, REEP1, REEP3, REEP4, REEP5, REL,
RELA, RELCH, RELL1, RELL2, RELT, REPIN1, REPS1, REPS2, RER1, RERE, RESF1, REST, RETREG2, RETREG3, RETSAT, REV1, REV3L, REX1BD, RFC2, RFC4, RFC5, RFESD, RFK, RFWD3, RFX3,
RFX7, RFXAP, RGL1, RGL2, RGMB, RGS10, RGS16, RGS19, RGS2, RGS5, RGS9BP, RHBDD3, RHBDF1, RHEB, RHEBL1, RHNO1, RHOA, RHOB, RHOBTB2, RHOBTB3, RHOC, RHOD, RHOF, RHOQ, RHOT1,
RHOT2, RHOV, RHPN1, RHPN1-AS1, RHPN2, RIBC1, RIC1, RIC8A, RIC8B, RICTOR, RIF1, RILP, RILPL2, RIMKLB, RIMOC1, RIN1, RING1, RINT1, RIOK1, RIOX1, RIPK2, RIPOR1, RITA1, RLF, RLIG1,
RMC1, RMDN3, RMI1, RMND5B, RNASEH1, RNASEH2B, RNASEK, RNASEK-C17orf49, RNASET2, RND3, RNF10, RNF103, RNF11, RNF111, RNF113A, RNF114, RNF115, RNF121, RNF122, RNF125, RNF13, RNF130, RNF138, RNF138P1, RNF139,
RNF141, RNF145, RNF146, RNF149, RNF166, RNF167, RNF168, RNF169, RNF170, RNF181, RNF187, RNF19A, RNF19B, RNF2, RNF207, RNF213, RNF216, RNF216P1, RNF217-AS1, RNF220, RNF223, RNF224, RNF31, RNF34, RNF39,
RNF40, RNF41, RNF44, RNF7, RNF8, RNFT2, RNGTT, RNH1, RNMT, RNPEP, RNPS1, RNU6ATAC, RO60, ROCK1, ROCK2, ROM1, ROMO1, ROPN1L, RORC, RP2, RP9, RP9P, RPA1, RPA2, RPAIN,
RPAP2, RPAP3, RPGR, RPIA, RPL10, RPL10A, RPL12, RPL13, RPL15, RPL22, RPL22L1, RPL27A, RPL28, RPL29, RPL30, RPL31, RPL32, RPL35, RPL36AL, RPL37, RPL39L, RPL41, RPL5, RPL7, RPL7A,
RPLP0, RPLP1, RPLP2, RPN1, RPN2, RPP14, RPP25, RPPH1, RPRD1A, RPRD2, RPRM, RPS13, RPS14, RPS19BP1, RPS2, RPS20, RPS21, RPS23, RPS25, RPS27L, RPS3A, RPS6KA1, RPS6KA3, RPS6KA4, RPS6KA5,
RPS6KB1, RPS6KB2, RPS6KC1, RPS8, RPUSD3, RRAGC, RRBP1, RREB1, RRM2, RRP1, RRP15, RRP1B, RRP8, RRP9, RRS1, RSAD1, RSBN1, RSBN1L, RSF1, RSL1D1, RSL24D1, RSPH3, RSPRY1, RSRC1, RSRP1,
RTCA, RTEL1, RTEL1-TNFRSF6B, RTF1, RTKN, RTL10, RTL6, RTL8A, RTN3, RTN4, RUBCN, RUFY1, RUFY2, RUNDC1, RUSC1-AS1, RUSC2, RWDD1, RWDD2A, RWDD3, RXRA, S100A1, S100A10, S100A11, S100A13, S100A14,
S100A16, S100A2, S100A4, S100A6, S100P, S100PBP, S1PR2, S1PR4, SAC3D1, SACK1A, SACK1B, SACK1D, SACK1G, SACK1H, SACM1L, SAFB, SAFB2, SALL4, SAMD10, SAMD11, SAMD13, SAMD15, SAMD4A, SAMD8, SAMHD1,
SANBR, SAP130, SAP30, SAP30L, SAPCD2, SAR1A, SAR1B, SARAF, SARS1, SART1, SART3, SASS6, SAT1, SAV1, SAXO2, SBF2, SC5D, SCAF11, SCAF4, SCAF8, SCAMP1, SCAMP2, SCAND1, SCAP, SCARA3,
SCARB1, SCARB2, SCARNA13, SCARNA17, SCARNA2, SCD, SCG3, SCLY, SCMH1, SCML1, SCML2, SCN3B, SCNM1, SCNN1A, SCO2, SCP2, SCRN1, SCRN2, SCRT2, SCYL2, SCYL3, SDC1, SDCCAG8, SDF4, SDHA,
SDHAF1, SDHAF2, SDHAP3, SDHC, SDR39U1, SEC11A, SEC11C, SEC16A, SEC22A, SEC22B, SEC22C, SEC23A, SEC23IP, SEC24A, SEC24B, SEC24B-AS1, SEC31A, SEC61A1, SEC61B, SEC61G, SEC62, SEC63, SECISBP2L, SECTM1, SEH1L,
SELENOF, SELENOH, SELENOI, SELENOS, SELENOT, SEM1, SEMA3B, SEMA3F, SEMA4B, SEMA4C, SEMA4F, SENP1, SENP5, SENP6, SEPHS1, SEPHS2, SEPTIN10, SEPTIN2, SEPTIN6, SEPTIN7, SEPTIN8, SEPTIN9, SERBP1, SERF2, SERF2-C15ORF63,
SERGEF, SERINC5, SERP1, SERPINB1, SERPINB6, SERPINE1, SERPINH1, SERPINI1, SERTAD2, SERTAD4, SERTAD4-AS1, SESN1, SESN2, SESTD1, SETD1A, SETD1B, SETD2, SETD3, SETD4, SETD5, SETD6, SETD7, SETD9, SETDB2, SETX,
SEZ6L2, SF1, SF3A2, SF3A3, SF3B2, SF3B4, SF3B6, SFMBT1, SFN, SFPQ, SFR1, SFSWAP, SFT2D1, SFT2D2, SFT2D3, SFXN1, SFXN2, SFXN3, SFXN4, SFXN5, SGCE, SGK3, SGMS1, SGMS2, SGPP1,
SGSM2, SGTB, SH2B1, SH2B2, SH2B3, SH2D4A, SH2D5, SH3BGR, SH3BGRL3, SH3BP2, SH3GL3, SH3GLB1, SH3GLB2, SH3KBP1, SH3RF1, SH3YL1, SHB, SHC1, SHLD2, SHMT1, SHOC2, SHOX2, SHPK, SHPRH, SHROOM1,
SHTN1, SIAH1, SIAH2, SIGMAR1, SIKE1, SIL1, SIM2, SIN3A, SINHCAF, SIRT1, SIRT5, SIRT7, SIVA1, SIX1, SIX2, SIX4, SIX5, SKA3, SKAP2, SKI, SKIC3, SKIL, SKP1, SKP2, SLAIN2,
SLBP, SLC10A3, SLC10A7, SLC11A2, SLC12A2, SLC12A4, SLC12A6, SLC12A9, SLC15A4, SLC16A1, SLC16A3, SLC16A5, SLC16A6, SLC17A5, SLC19A2, SLC1A1, SLC1A3, SLC1A4, SLC1A5, SLC20A1, SLC20A2, SLC22A15, SLC22A3, SLC22A4, SLC22A5,
SLC25A1, SLC25A11, SLC25A13, SLC25A15, SLC25A21, SLC25A24, SLC25A25, SLC25A28, SLC25A29, SLC25A3, SLC25A33, SLC25A35, SLC25A36, SLC25A37, SLC25A38, SLC25A39, SLC25A40, SLC25A45, SLC25A5, SLC25A5-AS1, SLC25A51, SLC25A6, SLC26A2, SLC26A6, SLC27A2,
SLC27A3, SLC27A4, SLC29A2, SLC2A1, SLC2A13, SLC2A4, SLC2A4RG, SLC2A6, SLC30A1, SLC30A3, SLC30A5, SLC30A7, SLC30A9, SLC31A1, SLC33A1, SLC33A2, SLC35A1, SLC35A2, SLC35A3, SLC35A4, SLC35A5, SLC35B2, SLC35B3, SLC35B4, SLC35C1,
SLC35D1, SLC35E1, SLC35F2, SLC35F6, SLC35G1, SLC35G2, SLC36A1, SLC36A4, SLC38A1, SLC38A10, SLC38A2, SLC38A7, SLC38A9, SLC39A1, SLC39A10, SLC39A13, SLC39A6, SLC39A8, SLC41A1, SLC43A2, SLC44A1, SLC45A3, SLC45A4, SLC46A1, SLC48A1,
SLC49A3, SLC49A4, SLC4A11, SLC4A1AP, SLC4A2, SLC50A1, SLC52A2, SLC5A3, SLC5A6, SLC60A2, SLC61A1, SLC66A1, SLC66A3, SLC67A1, SLC67A2, SLC68A1, SLC6A6, SLC6A9, SLC71A1, SLC75A1, SLC7A1, SLC7A2, SLC7A5P2, SLC7A6, SLC7A6OS,
SLC8B1, SLC9A1, SLC9A3-OT1, SLC9A8, SLC9B2, SLC9D1, SLCO3A1, SLCO4A1, SLF1, SLF2, SLIRP-OT1, SLITRK5, SLK, SLMAP, SLMO2-ATP5E, SLTM, SLX4, SLX4IP, SLX9, SMAD1, SMAD2, SMAD3, SMAD4, SMAD5, SMAD5-AS1,
SMAD6, SMAD7, SMAGP, SMAP1, SMAP2, SMARCA2, SMARCA5, SMARCC1, SMARCC2, SMARCD2, SMC1A, SMC3, SMC4, SMC6, SMCHD1, SMCO4, SMCR8, SMG1, SMG5, SMG6, SMG7, SMG7-AS1, SMIM11, SMIM12, SMIM13,
SMIM14, SMIM15, SMIM19, SMIM29, SMIM7, SMIM8, SMOC1, SMPD2, SMPD4, SMPDL3A, SMS, SMURF1, SMURF2, SMYD2, SMYD3, SMYD4, SNAI1, SNAI3, SNAP25, SNAP29, SNAP47, SNAPC4, SNCG, SND1, SNHG10,
SNHG12, SNHG15, SNHG28, SNHG32, SNHG4, SNHG5, SNHG6, SNHG7, SNHG8, SNHG9, SNORA13, SNORA14B, SNORA16A, SNORA17A, SNORA17B, SNORA24, SNORA26, SNORA3A, SNORA44, SNORA48, SNORA52, SNORA57, SNORA61, SNORA64, SNORA70,
SNORA78, SNORA7A, SNORA80B, SNORA9, SNORD110, SNORD12B, SNORD12C, SNORD2, SNORD24, SNORD38A, SNORD44, SNORD46, SNORD48, SNORD50A, SNORD50B, SNORD54, SNORD55, SNORD60, SNORD68, SNORD74, SNORD75, SNORD76, SNORD77, SNRK, SNRNP40,
SNRNP70, SNRPA1, SNRPD1, SNRPG, SNTB2, SNUPN, SNW1, SNX1, SNX10, SNX11, SNX13, SNX14, SNX17, SNX18, SNX2, SNX24, SNX25, SNX27, SNX29, SNX3, SNX30, SNX33, SNX4, SNX5, SNX6,
SNX7, SNX8, SNX9, SOAT1, SOCS1, SOCS2, SOCS3, SOCS4, SOCS5, SOCS6, SOD1, SOD2, SORBS1, SORD, SORT1, SOS1, SOS2, SOWAHC, SOX12, SOX13, SOX4, SOX7, SP2, SP3, SP4,
SPACA5, SPACA9, SPAG4, SPAG7, SPART-AS1, SPAST, SPATA12, SPATA2L, SPATA33, SPATS2, SPATS2L, SPCS1, SPCS3, SPECC1L, SPEF2, SPEN, SPEN-AS1, SPG11, SPG21, SPG7, SPHK1, SPICE1, SPIDR, SPIN1, SPIN2B,
SPINDOC, SPIRE1, SPIRE2, SPOPL, SPPL2A, SPPL3, SPR, SPRED1, SPRED2, SPRING1, SPRTN, SPRY1, SPRY2, SPRY4, SPRYD3, SPRYD7, SPSB1, SPSB2, SPSB3, SPTAN1, SPTBN1, SPTLC2, SPTSSA, SPTY2D1, SQLE,
SQOR, SQSTM1, SRA1, SRCAP, SRD5A1, SRD5A3, SREBF1, SREBF2, SREK1, SREK1IP1, SRF, SRGAP1, SRM, SRP14, SRP9, SRPK1, SRPK2, SRR, SRRM1, SRRM2, SRRT, SRSF1, SRSF10, SRSF2, SRSF4,
SRSF5, SRSF6, SRSF7, SRSF8, SRSF9, SS18, SS18L1, SSBP1, SSBP2, SSBP4, SSH1, SSH2, SSH3, SSNA1, SSR1, SSR4P1, SSTR1, SSU72, SSX2IP, ST20, ST20-AS1, ST20-MTHFS, ST3GAL1, ST3GAL2, ST3GAL3,
ST3GAL4, ST3GAL5, ST6GALNAC2, ST6GALNAC6, ST7, ST7-AS1, ST7-OT4, ST7L, STAG1, STAG2, STAG3L4, STAM2, STAMBPL1, STARD10, STARD4, STARD7, STARD9, STAT3, STAT5A, STAT5B, STAT6, STAU2, STBD1, STC2, STIM1,
STIM2, STING1, STIP1, STK10, STK16, STK17A, STK17B, STK24, STK25, STK26, STK3, STK32C, STK35, STK38L, STK39, STK4, STK40, STKLD1, STMN1, STMP1, STN1, STOM, STPG1, STRA13, STRADB,
STRAP, STRBP, STRIP1, STRIP2, STRN, STRN3, STT3A, STT3B, STUB1, STX16, STX16-NPEPL1, STX18, STX3, STX4, STX5, STX6, STXBP1, STXBP3, STXBP5, STYX, STYXL1, SUB1, SUCLG2, SUCO, SUDS3,
SUFU, SUGCT, SUGP2, SUGT1, SULT1A1, SUMF1, SUMO2, SUMO3, SUN1, SUN2, SUPT16H, SUPT3H, SUPT4H1, SUPT7L, SURF4, SUSD6, SUV39H1, SUV39H2, SVIL, SWAP70, SWI5, SWT1, SYAP1, SYDE2, SYNC,
SYNCRIP, SYNE2, SYNJ1, SYNJ2, SYNM, SYP, SYPL1, SYS1, SYS1-DBNDD2, SYT12, SYVN1, TAB2, TAB3, TACC3, TACSTD2, TADA1, TADA2A, TADA3, TAF1, TAF12, TAF1B, TAF1D, TAF3, TAF4, TAF4B,
TAF5, TAF5L, TAF6, TAF6L, TAF7, TAF9, TAFAZZIN, TAGLN2, TALDO1, TAMM41, TANC1, TANGO2, TAOK1, TAOK3, TAPT1, TARBP1, TARBP2, TARDBP, TARS1, TAS1R1, TAS1R3, TASOR, TASOR2, TATDN1, TATDN2,
TATDN3, TAX1BP1, TAX1BP3, TBC1D12, TBC1D13, TBC1D14, TBC1D16, TBC1D2, TBC1D23, TBC1D24, TBC1D25, TBC1D2B, TBC1D31, TBC1D4, TBC1D5, TBC1D8, TBC1D9, TBC1D9B, TBCA, TBCCD1, TBCD, TBK1, TBL1X, TBL1XR1, TBL2,
TBL3, TBX2, TBX3, TBX6, TBXA2R, TBXAS1, TCAIM, TCEAL1, TCEANC2, TCERG1, TCF12, TCF25, TCHP, TCIRG1, TCOF1, TCP1, TCP11L1, TCP11L2, TCTA, TCTN1, TCTN3, TDG, TDP1, TDP2, TDRD3,
TDRKH, TEAD1, TEAD3, TEAD4, TEC, TECPR1, TEDC1, TEDC2, TELO2, TENT4A, TENT5A, TENT5C, TEP1, TERC, TERF2, TERF2IP, TES, TESC, TESK1, TEX10, TEX2, TEX261, TEX264, TEX30, TFAM,
TFAP2A, TFAP2C, TFAP4, TFB2M, TFCP2, TFDP1, TFDP2, TFE3, TFEB, TFG, TFRC, TGDS, TGFA, TGFB1I1, TGFB3, TGFBI, TGFBR1, TGFBR2, TGFBRAP1, TGIF2, TGIF2-RAB5IF, TGM2, TGOLN2, TGS1, THADA,
THAP1, THAP10, THAP11, THAP12, THAP2, THAP5, THAP7, THAP7-AS1, THAP8, THBS1, THBS3, THEM4, THEM6, THOC1, THOC2, THOC6, THRA, THRAP3, THRB, THUMPD1, TIA1, TIAL1, TICAM1, TICRR, TIFA,
TIGD2, TIGD4, TIGD5, TIGD6, TIMCC, TIMM10, TIMM17A, TIMM17B, TIMM22, TIMM29, TIMM50, TIMMDC1, TIMP4, TINAGL1, TINCR, TINF2, TIPARP, TIPARP-AS1, TIPRL, TJP1, TJP2, TKFC, TKT, TLCD1, TLCD2,
TLCD3A, TLCD4-RWDD3, TLE3, TLK2, TLNRD1, TLR5, TLX3, TM2D1, TM2D2, TM4SF19, TM4SF19-DYNLT2B, TM7SF2, TM7SF3, TM9SF1, TM9SF2, TM9SF3, TM9SF4, TMA16, TMA7, TMBIM1, TMBIM4, TMBIM6, TMC7, TMCC1, TMCC2,
TMCO4, TMCO6, TMED10, TMED3, TMED4, TMED5, TMED7, TMED7-TICAM2, TMED8, TMEM102, TMEM105, TMEM106B, TMEM106C, TMEM107, TMEM109, TMEM11, TMEM115, TMEM116, TMEM117, TMEM120A, TMEM120B, TMEM123, TMEM127, TMEM129, TMEM131,
TMEM131L, TMEM132A, TMEM134, TMEM138, TMEM139, TMEM141, TMEM147, TMEM14C, TMEM150A, TMEM158, TMEM164, TMEM165, TMEM167B, TMEM168, TMEM170A, TMEM175, TMEM179B, TMEM18, TMEM184A, TMEM185B, TMEM187, TMEM192, TMEM198, TMEM198B, TMEM200B,
TMEM201, TMEM203, TMEM214, TMEM222, TMEM223, TMEM231, TMEM234, TMEM238, TMEM243, TMEM248, TMEM250, TMEM258, TMEM263, TMEM267, TMEM35B, TMEM37, TMEM38A, TMEM39B, TMEM41A, TMEM41B, TMEM42, TMEM43, TMEM44, TMEM47, TMEM50B,
TMEM51, TMEM51-AS1, TMEM52, TMEM53, TMEM59, TMEM60, TMEM62, TMEM63A, TMEM63B, TMEM64, TMEM65, TMEM68, TMEM69, TMEM79, TMEM87A, TMEM87B, TMEM9, TMEM97, TMEM9B, TMOD1, TMOD3, TMPO, TMPPE, TMSB10, TMSB4X,
TMTC1, TMTC2, TMTC3, TMTC4, TMUB1, TMX1, TNFAIP3, TNFAIP8, TNFRSF10A, TNFRSF10A-DT, TNFRSF10B, TNFRSF10D, TNFRSF11A, TNFRSF12A, TNFRSF1A, TNFRSF21, TNFSF13, TNIK, TNK2, TNKS2, TNNC1, TNPO1, TNPO3, TNRC18, TNRC6A,
TNS2, TNS3, TNS4, TOB1, TOB2, TOE1, TOMM20, TOMM20L, TOMM6, TOMM70, TOP1, TOP2B, TOP3A, TOP6BL, TOR1AIP1, TOR1B, TOR2A, TOR3A, TOR4A, TOX4, TP53BP1, TP53BP2, TP53I13, TP53I3, TP53INP2,
TPBG, TPCN1, TPCN2, TPD52, TPD52L2, TPGS2, TPI1, TPI1P2, TPK1, TPM2, TPMT, TPP2, TPR, TPRA1, TPRG1L, TPRN, TPST1, TPT1, TPTEP1, TRA2A, TRA2B, TRABD2A, TRADD, TRAF2, TRAF3IP2,
TRAF3IP2-AS1, TRAF4, TRAF5, TRAF6, TRAF7, TRAFD1, TRAK2, TRAM1, TRAM2, TRAP1, TRAPPC1, TRAPPC10, TRAPPC12, TRAPPC13, TRAPPC14, TRAPPC2, TRAPPC3, TRAPPC4, TRAPPC5, TRAPPC6B, TRAPPC8, TRAPPC9, TRERF1, TREX1, TRIB1,
TRIM11, TRIM2, TRIM23, TRIM24, TRIM25, TRIM29, TRIM33, TRIM35, TRIM4, TRIM44, TRIM45, TRIM46, TRIM47, TRIM56, TRIM65, TRIM72, TRIM8, TRIO, TRIP11, TRIP13, TRIP4, TRIP6, TRMT112, TRMT13, TRMT1L,
TRMT61A, TRMT61B, TRNAU1AP, TRNT1, TROAP, TRPC1, TRPM7, TRPT1, TRRAP, TRUB2, TSC1, TSC2, TSC22D1, TSC22D2, TSC22D3, TSC22D4, TSEN2, TSEN54, TSG101, TSGA10, TSHZ1, TSHZ2, TSKU, TSLIG1, TSLIG3A,
TSNAX, TSNAX-DISC1, TSPAN12, TSPAN13, TSPAN14, TSPAN15, TSPAN17, TSPAN3, TSPAN4, TSPAN9, TSPYL1, TSPYL2, TSR1, TSR3, TSSC4, TST, TSTD2, TTBK2, TTC13, TTC14, TTC16, TTC17, TTC19, TTC21A, TTC28-AS1,
TTC3, TTC31, TTC32, TTC33, TTC4, TTC41P, TTC7A, TTC9C, TTF2, TTK, TTLL11, TTLL3, TTYH3, TUBA1B, TUBA1C, TUBA4A, TUBA4B, TUBB2A, TUBB3, TUBB4B, TUBB6, TUBD1, TUBG1, TUBGCP3, TUBGCP4,
TUBGCP5, TUFM, TUFT1, TULP3, TUSC2, TUT1, TUT4, TUT7, TWF1, TWF2, TWNK, TWSG1, TXLNA, TXLNG, TXN, TXNDC11, TXNDC12, TXNDC15, TXNDC17, TXNDC5, TXNDC9, TXNL4A, TXNL4B, TXNRD1, TXNRD3,
TYMP, TYMS, TYMSOS, TYRO3, TYSND1, U2AF1, U2AF2, U2SURP, UACA, UAP1, UBA1, UBAC1, UBAC2, UBAC2-AS1, UBALD1, UBAP2L, UBASH3B, UBC, UBE2A, UBE2B, UBE2D1, UBE2D2, UBE2D3, UBE2D4, UBE2E1,
UBE2E2, UBE2G1, UBE2G2, UBE2H, UBE2J1, UBE2J2, UBE2K, UBE2L3, UBE2N, UBE2Q1, UBE2Q2, UBE2W, UBE2Z, UBE3A, UBE3B, UBE3C, UBE3D, UBE4B, UBFD1, UBL3, UBL7, UBLCP1, UBN1, UBN2, UBP1,
UBQLN1, UBQLN2, UBQLN4, UBR2, UBR4, UBR5, UBR7, UBTD1, UBTD2, UBXN1, UBXN2A, UBXN4, UBXN7, UCHL3, UCHL5, UCK2, UCKL1, UCP2, UEVLD, UFSP1, UFSP2, UGCG, UGDH, UGGT2, UGP2,
UHRF2, UIMC1, ULBP1, ULK1, ULK3, ULK4, UNC119B, UNC13A, UNC13D, UNC50, UNC5B, UNC79, UNC93B1, UNK, UNKL, UPF1, UPP1, UQCC3, UQCC5, UQCRC1, UQCRH, UQCRQ, URB1, URB1-DT, URB2,
URGCP, URGCP-MRPS24, UROS, USB1, USF1, USF3, USO1, USP1, USP10, USP11, USP12, USP13, USP14, USP15, USP19, USP20, USP24, USP25, USP28, USP3, USP30, USP31, USP33, USP34, USP35,
USP36, USP37, USP38, USP39, USP4, USP42, USP43, USP45, USP46, USP47, USP48, USP5, USP53, USP7, USP8, USP9X, USPL1, UTP18, UTP3, UTS2B, UVRAG, VAMP1, VAMP3, VAMP4, VANGL1,
VAPA, VASH2, VAT1, VAV2, VAX2, VCF1, VCL, VCPIP1, VDAC1, VDAC2, VDAC3, VEGFA, VEGFC, VEZF1, VEZT, VGF, VGLL3, VGLL4, VHL, VIM, VIPR2, VKORC1, VMA12, VOPP1, VPS13A,
VPS13C, VPS13D, VPS18, VPS26A, VPS26B, VPS26C, VPS28, VPS33A, VPS33B, VPS35, VPS36, VPS37B, VPS37C, VPS45, VPS4A, VPS53, VPS54, VPS8, VPS9D1, VRK1, VRK2, VSIG10, VTI1A, VTI1B, VWA5B2,
VWDE, WAC, WAPL, WARS1, WARS2, WASF1, WASF2, WASHC4, WASHC5, WASL, WBP1L, WBP2, WBP4, WDFY2, WDFY3, WDFY3-AS2, WDHD1, WDPCP, WDR1, WDR13, WDR24, WDR25, WDR26, WDR27, WDR3,
WDR31, WDR37, WDR38, WDR4, WDR41, WDR43, WDR45, WDR45B, WDR47, WDR5, WDR53, WDR54, WDR55, WDR59, WDR6, WDR62, WDR70, WDR73, WDR74, WDR77, WDR81, WDR82, WDR90, WDR91, WDSUB1,
WEE1, WHAMM, WHRN, WIPI2, WLS, WNK1, WNT11, WNT2B, WNT5A, WNT9A, WRNIP1, WSB1, WTAP, WWC1, WWC2, WWC2-AS2, WWC3, WWP1, WWTR1-AS1, XIAP, XK, XKR7, XPC, XPNPEP1, XPO1,
XPO4, XPO5, XPO6, XPOT, XPR1, XRCC3, XRN1, XTBD1, XXYLT1, XYLB, XYLT2, YAE1, YAF2, YAP1, YARS1, YARS2, YBEY, YBX1, YBX3, YDJC, YEATS2, YES1, YIF1A, YIPF2, YIPF3,
YIPF4, YIPF5, YIPF6, YKT6, YLPM1, YME1L1, YPEL2, YPEL3, YPEL5, YRDC, YTHDC1, YTHDC2, YTHDF2, YTHDF3, YWHAB, YWHAE, YWHAG, YWHAH, YWHAH-AS1, YWHAQ, YWHAZ, YY1, YY1AP1, ZBED11, ZBED3,
ZBED5, ZBED6, ZBTB1, ZBTB11, ZBTB14, ZBTB2, ZBTB20, ZBTB21, ZBTB25, ZBTB26, ZBTB3, ZBTB33, ZBTB34, ZBTB35, ZBTB37, ZBTB40, ZBTB41, ZBTB42, ZBTB43, ZBTB44, ZBTB47, ZBTB48, ZBTB5, ZBTB7B, ZBTB7C,
ZBTB8A, ZC2HC1C, ZC3H10, ZC3H11A, ZC3H12C, ZC3H14, ZC3H15, ZC3H6, ZC3H7A, ZC3HAV1, ZC3HAV1L, ZCCHC17, ZCCHC2, ZCCHC24, ZCCHC8, ZCWPW1, ZDHHC12, ZDHHC13, ZDHHC14, ZDHHC16, ZDHHC17, ZDHHC20, ZDHHC23, ZDHHC24, ZDHHC3,
ZDHHC4, ZDHHC5, ZDHHC6, ZDHHC7, ZDHHC9, ZEB1, ZEB1-AS1, ZER1, ZFAND2A, ZFAND3, ZFAND4, ZFAND5, ZFAND6, ZFAS1, ZFAT, ZFC3H1, ZFP1, ZFP36L1, ZFP36L2, ZFP64, ZFP91, ZFP91-CNTF, ZFPL1, ZFR, ZFTA,
ZFX, ZFYVE16, ZFYVE19, ZFYVE21, ZFYVE27, ZFYVE28, ZFYVE9, ZGPAT, ZHX1, ZHX1-C8orf76, ZHX2, ZIC2, ZIC5, ZKSCAN2, ZKSCAN5, ZKSCAN8, ZMAT3, ZMIZ1, ZMPSTE24, ZMYM1, ZMYM2, ZMYM3, ZMYM4, ZMYM5, ZMYM6,
ZMYND11, ZMYND12, ZMYND15, ZMYND19, ZNF12, ZNF143, ZNF148, ZNF174, ZNF182, ZNF184, ZNF2, ZNF200, ZNF207, ZNF212, ZNF219, ZNF251, ZNF260, ZNF263, ZNF276, ZNF277, ZNF280A, ZNF280D, ZNF281, ZNF282, ZNF292,
ZNF3, ZNF318, ZNF319, ZNF326, ZNF335, ZNF33B, ZNF341, ZNF346, ZNF354A, ZNF354B, ZNF367, ZNF384, ZNF394, ZNF395, ZNF398, ZNF408, ZNF41, ZNF425, ZNF428, ZNF436, ZNF436-AS1, ZNF438, ZNF449, ZNF48, ZNF487,
ZNF496, ZNF497, ZNF500, ZNF503, ZNF503-AS2, ZNF518A, ZNF575, ZNF592, ZNF593, ZNF598, ZNF621, ZNF622, ZNF623, ZNF638, ZNF639, ZNF641, ZNF644, ZNF646, ZNF652, ZNF655, ZNF664, ZNF664-RFLNA, ZNF668, ZNF670, ZNF670-ZNF695,
ZNF674, ZNF687, ZNF689, ZNF691, ZNF695, ZNF696, ZNF697, ZNF703, ZNF706, ZNF710, ZNF740, ZNF746, ZNF76, ZNF764, ZNF767P, ZNF768, ZNF770, ZNF774, ZNF775, ZNF777, ZNF783, ZNF786, ZNF800, ZNF815P, ZNF839,
ZNF860, ZNF862, ZNFX1, ZNHIT1, ZNHIT2, ZNRD2, ZNRF1, ZNRF2, ZNRF2P1, ZNRF2P2, ZP3, ZRSR2, ZSCAN2, ZSCAN22, ZSCAN25, ZSCAN29, ZSCAN31, ZSCAN32, ZSWIM4, ZSWIM5, ZSWIM6, ZSWIM7, ZSWIM8, ZXDC, ZYG11A,
ZYX, ZZZ3
